Phenotype: limb paralysis
Species: Mus musculus
Database: Mouse Genome Informatics, Mammalian Phenotype annotations of single-gene genotypes
Description: severe or complete loss of power of voluntary movement in muscles of the limbs through injury or disease of muscles or of the nerve supply
Identifier: MP:0013147
Parent terms: is a paralysis
Child terms with annotated genes: hindlimb paralysis (79); forelimb paralysis (10)

Genes whose perturbation gives this phenotype (2):
- Litaf (LPS-induced TN factor): Litaf<tm1.1Cwc>/Litaf<tm1.1Cwc> PMID:23576546; Litaf<tm1.1Cwc>/Litaf<+> PMID:23576546
- Tnf (tumor necrosis factor): Tnf<Bpsm1>/Tnf<Bpsm1> PMID:26195802

Further genes annotated to more specific terms (81):
Zic2, Fa2h, Vps54, Nkx6-1, Tardbp, Cd86, Lama2, Psap, Mtarc2, Myh4, Cycs, Dll3, Dbnl, Scn8a, Mdga2, Noto, Cln8, Kif1a, Scyl1, L1cam, Egr2, Suz12, Gulo, Cacna2d2, gnd,
Map1b, Ryr1, Ugt8a, Mtm1, Cfh, Ppt1, Pla2g6, Il36g, Galc, Plp1, Mpz, Col1a1, Pex10, Ankfy1, Grid2, Chrng, Gaa, Uchl1, Kcnj10, Hexb, sno, Ggt1, Gbe1, Sptbn4, Atp1b2,
Mcoln1, Btd, Gpr161, Cnp, Ndrg1, Hat1, Coq9, Nr1h2, Rora, Clcn1, Wnt3a, Lbx1, Twsg1, Tenm4, Psen1, Epg5, Aire, lz, Vegfa, Pmp22, Tacc3, Atp2b1, Fkbp8, aspb, Cdkn2a,
Atp7a, Ifit2, Ltbp3, Mbp, Ighmbp2, inad
